Organism: Mus musculus
Source: Gene Ontology annotations
Aspect: biological process
Evidence codes: IEA electronic annotation; ISO sequence orthology

Genes annotated directly (1):
- Lancl2 (LanC (bacterial lantibiotic synthetase component C)-like 2): involved in, IEA; ISO

GO term: positive regulation of abscisic acid-activated signaling pathway
Any process that activates or increases the frequency, rate or extent of abscisic acid (ABA) signaling.
Identifier: GO:0009789
Synonyms: positive regulation of abscisic acid mediated signalling; up regulation of abscisic acid mediated signaling; up-regulation of abscisic acid mediated signaling; upregulation of abscisic acid mediated signaling
Parent terms: is a regulation of abscisic acid-activated signaling pathway; is a positive regulation of signal transduction
Regulates: positively regulates abscisic acid-activated signaling pathway
